Compounds and their targets, Probes & Drugs
Organism: Homo sapiens

MMP-2/MMP-9 Inhibitor I: MMP2 (biochemical pActivity 5.7); ADAMTS4 (biochemical pActivity 5.37)
OLEIC ACID: MMP2 (biochemical pActivity 5.7); FABP4 (inhibitor; biochemical pActivity 4.24); FABP1 (inhibitor)
PD 166793: MMP2 (biochemical pActivity 5.7); MMP3 (biochemical pActivity 7.81)
UK 356618: MMP2 (biochemical pActivity 5.75)
PD182595: MMP2 (biochemical pActivity 5.89); MMP9 (biochemical pActivity 6.48); MMP3 (biochemical pActivity 4.52)
PD084190: MMP2 (biochemical pActivity 5.96); MMP13 (biochemical pActivity 6.46); ADAM17 (cellular pActivity 8.7)
PD182498: MMP2 (biochemical pActivity 6.06); MMP9 (biochemical pActivity 6.06)
PD082303: MMP2 (biochemical pActivity 6.07); MMP13 (biochemical pActivity 6.58); ADAM17 (cellular pActivity 8.05)
PD179907: MMP2 (biochemical pActivity 6.1); MMP9 (biochemical pActivity 5.0)
PD081869: MMP2 (biochemical pActivity 6.29); MMP14 (biochemical pActivity 5.23); ADAM17 (biochemical pActivity 8.64)
PD127943: MMP2 (biochemical pActivity 6.4); MMP3 (biochemical pActivity 7.21)
PD082730: MMP2 (biochemical pActivity 6.6); ADAM17 (biochemical pActivity 8.32); MMP13 (biochemical pActivity 6.49)
PD187400: MMP2 (biochemical pActivity 6.7); MMP9 (biochemical pActivity 5.85); ADAM17 (biochemical pActivity 6.82)
Ro 28-2653: MMP2 (biochemical pActivity 7.64); MMP9 (biochemical pActivity 8.15)
MMP2-IN-1: MMP2 (biochemical pActivity 8.24)
ARP 101: MMP2 (biochemical pActivity 8.74); RORC (biochemical pActivity 4.72); MMP9 (biochemical pActivity 7.71)
PD086165: MMP2 (biochemical pActivity 8.82); MMP9 (biochemical pActivity 8.78)
MARIMASTAT: MMP2 (biochemical pActivity 9.14)
BATIMASTAT: MMP2 (biochemical pActivity 9.3)
SC-74020: MMP2 (inhibitor)
INCYCLINIDE: MMP2 (inhibitor)
Cbz-D-Trp-OH: MMP3 (biochemical pActivity 4.11)
NSC402059: MMP3 (biochemical pActivity 4.24)
A 26771B: MMP3 (biochemical pActivity 4.3)
N-hydroxy-1-naphthamide: MMP3 (biochemical pActivity 4.3); HDAC8 (biochemical pActivity 4.85); ALOX5 (cellular pActivity 4.37)
PD196504: MMP3 (biochemical pActivity 4.68)
PD217752: MMP3 (biochemical pActivity 4.7)
PD229811: MMP3 (biochemical pActivity 4.76); AKR1B1 (biochemical pActivity 5.53); MMP13 (biochemical pActivity 4.26)
Boc-Trp-OH: MMP3 (biochemical pActivity 5.05)
AM-2S: MMP3 (biochemical pActivity 5.25); LEF (biochemical pActivity 4.86)
Cbz-L-Trp-OH: MMP3 (biochemical pActivity 5.4)
L-696418: MMP3 (biochemical pActivity 6.33); MMP1 (biochemical pActivity 6.12); MMP2 (biochemical pActivity 6.7)
PD041425: MMP3 (biochemical pActivity 6.64); MMP1 (biochemical pActivity 6.33); MMP2 (biochemical pActivity 6.68)
ICX5608869: MMP3 (biochemical pActivity 6.95)
PD060045: MMP3 (biochemical pActivity 7.72)
isomer-CM 352: MMP3 (biochemical pActivity 7.75); MMP10 (biochemical pActivity 7.77)
PG-530742: MMP3 (inhibitor)
Hydroxyaminovaline: MMP3 (inhibitor); MMP13 (inhibitor)
PD124886: MMP3 (inhibitor); MMP13 (inhibitor)
PNU-107859: MMP3 (inhibitor; biochemical pActivity 6.15); MMP2 (inhibitor; biochemical pActivity 5.52); MMP1 (biochemical pActivity 4.51)
